Relations of Homo sapiens MST1 in curated interaction databases, through Pathway Commons

MST1 interacts with BECN1 (BioGRID) [PMID 24141421]; FOXO1 (BioGRID) [PMID 18786403]; HNF4A (BIND) [PMID 14988562]; HSPA5 (BioGRID) [PMID 33961781]; KLKB1 (HPRD) [PMID 10068459]; LATS1 (DIP) [PMID 24362629]; MARK1 (IntAct/DIP) [PMID 24362629]; MOB1A (HPRD) [PMID 17347649]; MOB1B (IntAct) [PMID 17347649]; MST1R (IntAct/DIP/HPRD) [PMID 9045873, 9374547, 22087277, 25193665]; PPM1F (BioGRID) [PMID 30863499]; RASSF1 (BioGRID) [PMID 14729613]; RNF123 (BioGRID) [PMID 29676528]; SCRIB (IntAct/DIP) [PMID 24362629]; SERPINA3 (HPRD) [PMID 11274154]; SFT2D1 (IntAct) [PMID 32296183]; ST14 (IntAct) [PMID 22087277, 25193665]; STK11 (IntAct/DIP) [PMID 24362629]; TMPRSS11D (IntAct) [PMID 22245154]; TNNC1 (BioGRID) [PMID 18986304]; TNNI3 (BioGRID) [PMID 18986304]; TNNT2 (BioGRID) [PMID 18986304]; ZRANB1 (BioGRID) [PMID 35944360].